GO term: mitochondrial unfolded protein response
Species: Aspergillus nidulans FGSC A4
Database: Gene Ontology annotations
Description: The series of molecular signals generated as a consequence of the presence of unfolded proteins in the mitochondrial matrix; results in transcriptional upregulation of nuclear genes encoding mitochondrial stress proteins.
Identifier: GO:0034514
Synonyms: mtUPR
Parent terms: is a cellular response to unfolded protein
Aspect: biological process
Evidence codes: IBA biological aspect of ancestor

Genes annotated directly (1):
- hsp60 (chaperone ATPase hsp60): involved in, IBA
